Organism: Homo sapiens
Source: Harmonizome dataset DepMap CRISPR Gene Dependency
Set type: cell line
Association: gene-cell line associations by sensitivity of cell line to gene knockdown
Measurement: relative cell proliferation

Genes (554):
KCNQ3, CACNA2D4, OC90, SLA, TSNARE1, TMEM170B, ZNF623, BANF2, KHDRBS3, FGFR3, PPP6R1, BFSP1, ATP8B2, DENND3, MROH1, TG, XBP1, REEP4, FGF6, FAM135B, SMIM11, FOXH1, HERPUD1, PAPSS1, PARP10,
CCL3L3, GLG1, DNAAF11, POLB, ZNF592, TMEM164, PITPNB, ERN1, HGSNAT, PSMB8, NFKB1, PCSK2, ELOVL2, NINJ2, TULP3, ADAM9, PRDM1, NFKBIB, DCP1B, ARHGAP39, RGMA, SEC23B, ROCK1, CYRIB, JAGN1,
LY6H, ALDH5A1, ARC, ARPIN, NCOA2, CHRNB3, SNX18, CCDC134, TPMT, ADCK5, IDS, RNF139, CIITA, SMIM13, PLCG1, EIF2AK3, OSBPL11, SLURP1, GRINA, FITM2, FBXO32, DYRK4, ITFG2, ASB3, MEF2C,
IKBKB, ARHGAP45, TCF3, HOOK2, PHF20L1, PIM2, RELB, CHUK, HLA-DRA, TMLHE, IMPA2, BCL2, ING4, ADIPOR2, PRKD3, GPAA1, DMXL1, UBE2J1, FLVCR1, DDHD1, ZNF133, LYPD2, AGPAT1, PRKAA1, ADCY8,
LRRC24, COL22A1, SLC20A2, TIGAR, IKZF3, OVOL2, NFKBIA, HECW1, GCNT2, POU2AF1, DZANK1, VAPA, KLHDC3, SNX5, NFKB2, SNX29, PDCD2L, DEDD, CYP46A1, PNMA6A, XCL1, KCNA1, AKT2, LRTM2, EML1,
AUP1, ALG9, C15orf40, SUV39H1, SLC17A4, CHI3L1, PDXDC1, ZMAT4, CNGA2, BLOC1S5, SLC28A1, OR4K15, CR1L, ESRP1, ELL2, GPIHBP1, TRAPPC9, SMAD7, FAR1, NLRP13, TMEM69, FLI1, ERLEC1, ZNF768, SRD5A1,
POMK, ST3GAL1, GSDMD, SELENOS, MAF1, MPDU1, SLC45A3, ADGRG4, MBD2, CCND2, AIF1L, ATP2C1, CD82, IRF4, DNAJB11, PEDS1, PLXNB2, FUT7, RC3H1, IDO1, RRBP1, MARCHF6, CYB5R5, CCN4, TRPM2,
CRACR2A, KDM5C, TPM4, ACSL4, MACROD2, NKX6-3, GSDMC, ENOX2, OSBPL8, CLEC16A, SREBF2, TEKT5, MEF2A, FBXL6, DENND5B, HOMER2, IRF2, UROS, DERL3, HAPLN3, CNPY2, CDC50A, SLC35B3, MIGA2, CLEC18B,
CREBBP, H3C2, TMEM106C, SLC2A6, OR9A2, MTA2, PIK3C2B, MGAM, SP110, AGO2, FAM8A1, KANK2, C11orf58, SCGN, WWC1, EXT2, DTD1, MAGEB17, LIPT1, PTP4A3, FCN2, GHITM, ZNF114, MYO7A, LAMC2,
TSPAN9, GPR119, CCR2, ZNF532, PAEP, DPM1, ZCWPW2, ABHD5, GLDC, ACAN, ADD1, KRTAP19-3, RASSF4, SPRYD7, TEAD4, DBN1, NTF3, IL16, RLN3, P2RY2, MAPK15, CEBPG, FES, ST8SIA2, TTC7A,
CATSPER4, CYP11B2, OR6C75, PGPEP1L, GSDME, ZFAT, NAB2, GLI4, PPP6R2, PLXNA2, DNAJC3, CPD, CACNA1C, KCTD20, PLIN1, ZNF284, AGBL1, SPATS2L, BEND3, RNF182, CD83, EPC1, IGFL4, CDK13, STPG3,
SYCP2L, RBBP9, MAGEA11, TTC23, DPPA2, FSD2, HTRA4, PDIK1L, PRICKLE1, FGF13, GPAT4, RIMKLB, DUSP22, FAM110D, CDKAL1, NUP37, ZNF679, STK24, NACC2, EXTL3, PPP1R13B, KBTBD2, NRIP2, FURIN, TBCEL,
AKAP3, CDK8, RFX5, PRKAA2, FBXO11, POTEF, PDE8A, RTL1, LRRC61, CALHM4, HDAC2, CTAG2, PRMT8, UBE2QL1, ARHGEF35, LINS1, UBE2G2, MTSS1, DENND4B, CFAP161, GALE, PPP1R16A, NTRK1, C8orf33, SFRP4,
EXT1, OR4S1, SDC1, SEPTIN10, LAX1, RAB19, GML, ABAT, H2BC1, OS9, BCO1, FBXO7, BNC1, ROCK2, C2orf80, SHARPIN, RAB13, ISG20, MED23, SLC39A4, CEP43, MTMR11, CCDC6, PEX7, FAM170B,
CABIN1, PROP1, CIDEC, SOX4, ARL8B, B3GAT3, FADS3, MANF, GDE1, TCF19, SNX19, ARID1A, FGF23, DPM2, VKORC1L1, ZNF398, REXO5, ESYT3, ENTPD2, ZNF322, CBFB, ZNF185, TSPYL1, PET117, INMT,
TMEM276, MOSPD1, VPS8, UBE2Q1, MAPK14, KCTD9, TOGARAM1, WASHC5, SLC25A48, SLC25A22, SLC38A5, UCK1, IFITM1, SPHKAP, PLEKHA3, OR6N1, APOBEC3C, ZMYND8, L2HGDH, FGFBP2, LAP3, ALG12, VSIG10, CLN3, CDH13,
VN1R4, FBXO42, CHST5, PNMA5, COQ10A, OSBPL9, PM20D1, KIAA2013, PMM2, TSLP, CBLN1, TMEM230, CCL13, RB1, SLCO3A1, NAPRT, CEP57L1, VPS13A, AIM2, GDPGP1, PRR9, NFKBIE, KRTAP24-1, GABRR1, KRTAP3-1,
RNF170, ATP1B3, SCP2D1, CD5L, OTOR, FKBP4, ZNF514, SYT2, TACC1, RALY, IFNA1, GOLGA7, SPANXB1, RPRD2, EGFL8, EDN1, HGH1, ARHGEF5, TAS1R1, ZNF556, ARHGEF17, ZSCAN2, STK17B, IRS2, LRRC18,
C16orf46, CHRNA6, GALNT18, PPP6R3, IFITM2, TECPR2, IMPDH1, LMF1, S100A11, ACTR1B, CPEB4, C7orf33, GAPVD1, PABIR2, ANK1, MED15, OR2B6, SLC17A2, ETV3, TMEM14C, PTPRN, HMGB2, NT5E, APOA2, TMX1,
CHD7, PTP4A1, TRAM1, NDUFV3, NLRC5, GUCY2D, ZNF337, SLAMF9, CAMK1G, TVP23A, KDELR1, PHF11, TFDP3, PDE7A, NTF4, SMPD3, MS4A4A, CLIC3, CES1, DDIT3, CXCR6, TP53TG5, RHCG, BRMS1L, STAT4,
MAP7, IGFL2, CST7, PDCD6, B4GALNT3, KAT6A, APLP2, SOCS5, SPTY2D1, FRS2, WASHC2A, EEF1E1, ITPK1, H3-5, B3GALT6, KRT86, ATP6V1B1, SLC38A10, CDC42BPB, ALG3, ANTXRL, SNTB1, APMAP, RHBDF1, NRSN1,
CD3G, PMEL, SDHA, MPV17L, AP3M2, HSD17B6, OR51G2, ENTREP3, OR6A2, SLC6A12, CCL3, ECT2L, HRG, CDRT15, WFDC9, PLCE1, MEAF6, SMAP1, CCM2, GNPNAT1, SLC22A4, C1QB, PSPH, SLC66A1, GCHFR,
DOT1L, HSP90AA1, NFE2, RAB5A

Gene set: KMS18
cell line derived from haematopoietic and lymphoid tissue (Cancer Cell Line Encyclopedia)
Link: https://depmap.org/portal/cell_line/ACH-000658
